Organism: Gallus gallus
Source: Gene Ontology annotations
Aspect: biological process
Evidence codes: IEA electronic annotation

Genes annotated directly (1):
- FUT7 (fucosyltransferase 7): involved in, IEA

Further genes annotated to more specific terms (2):
- APOA1 (apolipoprotein AI)
- NOTCH1 (notch 1)

GO term: regulation of cell adhesion molecule production
Any process that modulates the rate, frequency or extent of cell adhesion molecule production. Cell adhesion molecule production is the appearance of a cell adhesion molecule as a result of its biosynthesis or a decrease in its catabolism.
Identifier: GO:0060353
Parent terms: is a regulation of cellular process
Regulates: regulates cell adhesion molecule production
Child terms with annotated genes: negative regulation of cell adhesion molecule production (2)
